microRNA set: TMEM161B
Species: Homo sapiens
Database: miEAA, NPInter mature

microRNAs (19):
hsa-miR-130a-3p, hsa-miR-151a-3p, hsa-miR-155-3p, hsa-miR-200b-5p, hsa-miR-200c-3p, hsa-miR-301a-3p, hsa-miR-301b-3p, hsa-miR-3139, hsa-miR-340-5p, hsa-miR-365a-3p, hsa-miR-365b-3p, hsa-miR-382-5p, hsa-miR-410-3p, hsa-miR-429, hsa-miR-4295, hsa-miR-454-3p, hsa-miR-665, hsa-miR-760, hsa-miR-9-5p
